# ZFP64 (ZFP64 zinc finger protein)

Organism: Homo sapiens
Source: ChEA3 tissue library, lung
Content: genes co-expressed with the factor in samples of this tissue

Co-expressed genes (300):
IGF2BP3 ZNF217 KREMEN2 IGHMBP2 WDR3 NUP155 PPP6R3 HJURP DDX27 PMS2 CCDC140 RAD54L DENND1A PRKDC XRCC2 HAPLN2 RAD51AP1 DDX18 GATA4 DBF4B DHX37 MYPN LRPPRC PUS1 MYO19
POLQ TFAP2A ATXN7L2 BRME1 GAPDH CHEK2 MCM10 CDCA3 CIP2A RBM19 NCAPG2 KIFC1 FOXL2 PAX3 ARHGEF39 ADRA2C AC005307.3 ZNF786 TRAIP LTO1 MYBBP1A CCDC150 WDR4 GBX2 COA7
DIAPH3 POLR1A CT62 TICRR SLC6A17 LARS2 GART HROB ABCC11 WDR62 NPLOC4 CTPS1 UNCX ALG8 POLR2D CKS1B TFAP2C CMSS1 CGAS CYP26C1 SYCP2L RPTOR XPO5 RBM15 MRPS30
MELK MECR MSH2 RCC1 ORC1 H3C8 FIRRM NOM1 RFC5 CDCA8 NUP43 DDX31 WDR70 NUP35 H2BC13 MTBP MORN1 CALR3 CTCFL H2AC11 UTP14A SLC45A1 H2BC15 MSH5 AFG2A
UGGT2 UBE2S SATB2 CTB-60B18.22 AC145212.1 KIF4B RP11-474G23.1 OTP ANKRD63 NCAPH ZCCHC4 IQGAP3 AC141586.5 USP39 H2BC4 KCNK15 THADA RPS6KB2 RRP7BP XYLB H2BC7 PPAN AF131216.1 TESMIN RNF216
CCDC137 GMPS PKMYT1 DDX11 RAD18 POLR1B OR8B9P RTEL1 RFC3 GPHN PSMD1 DDX12P BUB1 DNAJC11 EXOSC3 DAP3 RNGTT UFSP1 AJM1 NOP2 AURKB RMND1 GTPBP3 RP11-96L14.8 MRPL3
TPCN2 UBE2T MAGOHB CSE1L SEH1L SRBD1 TENM3 FADD UBE2C PMM2 TROAP INCENP RAD54B SLC5A6 TRMT11 PPAT MIR1915HG DNAH14 CCDC142 ST7L POLR3A PNPT1 RP11-22B23.1 TEKT4P2 ACAD9
RP11-262H14.5 ISYNA1 WDHD1 MSH6 GFM1 NAA25 FANCG SFXN5 FAF1 TEX10 CCDC138 PTCD3 RRM2 FANCA HSP90AB1 CLPB MTCO3P10 THUMPD2 FBXO22 HELLS TBX20 GPR19 CEP85 SNRPA PITX3
EMG1 SRPK1 RP11-49P4.7 VAX2 NLE1 NDUFA9 ACTR3B VSIG8 POLA2 KIF18B EXOSC2 PSMG4 RBM28 RP11-109L13.5 KIF2C ETV4 DBF4 PDCD11 AC006486.9 TBC1D31 CEP152 DROSHA POLE VARS1 OR10AE3P
SGO2 FASTKD4 BCL2L12 NOL10 AARS2 DHX57 H4C3 NCAPD2 NUP88 DLGAP5 PUS7 MOCS3 CDCA2 NKX2-8 MEIOC R3HDM1 L3MBTL1 SUV39H2 PAX6 CDC6 TP53TG3GP TRIM37 SART3 ZYG11A ESPL1
H4C5 ZNF695 TRMT61A GUSBP12 ISL2 CAD BLM BYSL TRMU H2AC10P SNRNP200 FGF4 E2F2 COG8 CRH MNAT1 NCAPD3 SKP2 WRAP53 CTD-2139B15.1 RAD1 KHDC1 DNAJC24 ERCC6L DAMA-236L13.20
TOE1 CCT4 FAHD2A CDC45 METTL2B BUB1B SMG5 ABCB8 ANAPC1 SPC24 TATDN1 KNL1 PAAF1 RIPPLY2 DDX52 RIC8B COX10 NSUN2 MYBL2 SPC25 CARS1 FIGN WDR12 CSTF3 URB1
